Organism: Mus musculus
Source: miEAA, KEGG mature

microRNAs (302):
mmu-let-7b-5p mmu-let-7e-5p mmu-let-7i-5p mmu-miR-100-5p mmu-miR-101a-3p mmu-miR-103-3p mmu-miR-106a-5p mmu-miR-107-3p mmu-miR-10a-5p mmu-miR-10b-5p mmu-miR-1187 mmu-miR-1190 mmu-miR-1192 mmu-miR-1195 mmu-miR-1198-5p mmu-miR-1199-5p mmu-miR-122-5p mmu-miR-124-3p mmu-miR-125a-5p mmu-miR-125b-5p mmu-miR-126a-3p mmu-miR-129-1-3p mmu-miR-129-2-3p mmu-miR-129-5p mmu-miR-133a-3p
mmu-miR-134-5p mmu-miR-136-5p mmu-miR-138-5p mmu-miR-139-5p mmu-miR-140-3p mmu-miR-141-3p mmu-miR-142a-3p mmu-miR-143-3p mmu-miR-144-3p mmu-miR-145a-5p mmu-miR-146a-5p mmu-miR-148a-3p mmu-miR-148b-3p mmu-miR-149-5p mmu-miR-150-5p mmu-miR-151-5p mmu-miR-152-3p mmu-miR-155-5p mmu-miR-15a-5p mmu-miR-15b-5p mmu-miR-16-5p mmu-miR-17-3p mmu-miR-17-5p mmu-miR-181a-5p mmu-miR-181b-5p
mmu-miR-181c-5p mmu-miR-181d-5p mmu-miR-182-5p mmu-miR-1843b-5p mmu-miR-185-5p mmu-miR-1892 mmu-miR-1894-5p mmu-miR-1896 mmu-miR-1897-5p mmu-miR-1898 mmu-miR-18a-5p mmu-miR-1902 mmu-miR-1903 mmu-miR-1904 mmu-miR-1906 mmu-miR-1907 mmu-miR-190a-5p mmu-miR-1927 mmu-miR-1934-5p mmu-miR-1936 mmu-miR-194-5p mmu-miR-1949 mmu-miR-1953 mmu-miR-1954 mmu-miR-1955-3p
mmu-miR-1958 mmu-miR-195a-5p mmu-miR-1960 mmu-miR-1968-5p mmu-miR-1983 mmu-miR-199a-3p mmu-miR-19a-3p mmu-miR-19b-3p mmu-miR-1a-3p mmu-miR-1b-3p mmu-miR-1b-5p mmu-miR-200a-3p mmu-miR-200b-3p mmu-miR-200c-3p mmu-miR-203-3p mmu-miR-203-5p mmu-miR-204-5p mmu-miR-205-5p mmu-miR-206-3p mmu-miR-207 mmu-miR-208a-3p mmu-miR-208a-5p mmu-miR-208b-3p mmu-miR-20a-5p mmu-miR-20b-5p
mmu-miR-210-3p mmu-miR-212-5p mmu-miR-214-3p mmu-miR-216a-5p mmu-miR-217-5p mmu-miR-2183 mmu-miR-219a-5p mmu-miR-21a-5p mmu-miR-223-3p mmu-miR-224-5p mmu-miR-23a-5p mmu-miR-24-3p mmu-miR-26a-5p mmu-miR-26b-5p mmu-miR-27a-3p mmu-miR-27b-3p mmu-miR-290a-5p mmu-miR-292a-5p mmu-miR-296-3p mmu-miR-297a-5p mmu-miR-297b-3p mmu-miR-297b-5p mmu-miR-297c-5p mmu-miR-298-5p mmu-miR-29a-3p
mmu-miR-29b-1-5p mmu-miR-29b-3p mmu-miR-29c-3p mmu-miR-301a-3p mmu-miR-301b-3p mmu-miR-302a-3p mmu-miR-3057-3p mmu-miR-3057-5p mmu-miR-3062-5p mmu-miR-3064-5p mmu-miR-3065-5p mmu-miR-3067-5p mmu-miR-3074-2-3p mmu-miR-3082-5p mmu-miR-3085-3p mmu-miR-3086-3p mmu-miR-3088-3p mmu-miR-3089-5p mmu-miR-3090-3p mmu-miR-3090-5p mmu-miR-3093-5p mmu-miR-3095-5p mmu-miR-3098-3p mmu-miR-30a-5p mmu-miR-30c-5p
mmu-miR-30e-5p mmu-miR-31-5p mmu-miR-3100-5p mmu-miR-3105-3p mmu-miR-3106-5p mmu-miR-3108-5p mmu-miR-320-3p mmu-miR-322-5p mmu-miR-324-3p mmu-miR-329-3p mmu-miR-330-5p mmu-miR-335-3p mmu-miR-337-3p mmu-miR-338-5p mmu-miR-339-5p mmu-miR-340-5p mmu-miR-342-3p mmu-miR-342-5p mmu-miR-344-3p mmu-miR-344d-3p mmu-miR-344e-3p mmu-miR-344f-3p mmu-miR-345-3p mmu-miR-346-3p mmu-miR-3473a
mmu-miR-3473c mmu-miR-34a-5p mmu-miR-34b-5p mmu-miR-34c-5p mmu-miR-3572-3p mmu-miR-362-3p mmu-miR-362-5p mmu-miR-365-3p mmu-miR-369-3p mmu-miR-374b-5p mmu-miR-377-3p mmu-miR-378a-3p mmu-miR-381-3p mmu-miR-384-3p mmu-miR-3968 mmu-miR-3971 mmu-miR-409-5p mmu-miR-410-3p mmu-miR-412-3p mmu-miR-425-5p mmu-miR-429-3p mmu-miR-433-3p mmu-miR-434-3p mmu-miR-449a-5p mmu-miR-450b-3p
mmu-miR-451a mmu-miR-463-3p mmu-miR-466a-3p mmu-miR-466a-5p mmu-miR-466b-3p mmu-miR-466c-3p mmu-miR-466d-3p mmu-miR-466d-5p mmu-miR-466e-3p mmu-miR-466e-5p mmu-miR-466f mmu-miR-466f-3p mmu-miR-466f-5p mmu-miR-466h-5p mmu-miR-466i-3p mmu-miR-466i-5p mmu-miR-466j mmu-miR-466k mmu-miR-466l-3p mmu-miR-466l-5p mmu-miR-466m-3p mmu-miR-466m-5p mmu-miR-466n-3p mmu-miR-466n-5p mmu-miR-466o-3p
mmu-miR-466p-3p mmu-miR-466p-5p mmu-miR-466q mmu-miR-467f mmu-miR-467g mmu-miR-468-3p mmu-miR-486a-5p mmu-miR-486b-5p mmu-miR-494-3p mmu-miR-495-3p mmu-miR-497a-5p mmu-miR-499-5p mmu-miR-503-5p mmu-miR-509-5p mmu-miR-5098 mmu-miR-5100 mmu-miR-5101 mmu-miR-511-3p mmu-miR-5110 mmu-miR-5113 mmu-miR-5116 mmu-miR-5120 mmu-miR-5121 mmu-miR-5125 mmu-miR-5127
mmu-miR-5135 mmu-miR-539-3p mmu-miR-539-5p mmu-miR-540-3p mmu-miR-541-5p mmu-miR-568 mmu-miR-574-5p mmu-miR-582-5p mmu-miR-665-3p mmu-miR-666-3p mmu-miR-669b-5p mmu-miR-669c-3p mmu-miR-669c-5p mmu-miR-669f-3p mmu-miR-669m-3p mmu-miR-669m-5p mmu-miR-669n mmu-miR-677-5p mmu-miR-679-5p mmu-miR-680 mmu-miR-687 mmu-miR-690 mmu-miR-692 mmu-miR-696 mmu-miR-697
mmu-miR-703 mmu-miR-706 mmu-miR-709 mmu-miR-713 mmu-miR-741-3p mmu-miR-743b-5p mmu-miR-758-3p mmu-miR-759 mmu-miR-761 mmu-miR-7a-1-3p mmu-miR-7a-2-3p mmu-miR-7a-5p mmu-miR-7b-5p mmu-miR-802-5p mmu-miR-804 mmu-miR-873a-5p mmu-miR-874-3p mmu-miR-876-5p mmu-miR-877-5p mmu-miR-878-5p mmu-miR-881-3p mmu-miR-882 mmu-miR-883a-5p mmu-miR-9-5p mmu-miR-93-5p
mmu-miR-99a-5p mmu-miR-99b-5p

microRNA set: Focal adhesion
